GO term: ventral midline determination
Species: Bos taurus
Database: Gene Ontology annotations
Description: The regionalization process in which the area where the ventral midline will form is specified.
Identifier: GO:0007371
Parent terms: is a regionalization; part of ventral midline development
Aspect: biological process
Evidence codes: IEA electronic annotation

Genes annotated directly (1):
- SMO (smoothened, frizzled class receptor): involved in, IEA
